Gene list: endoplasmic reticulum tubular network
Species: Homo sapiens
Database: Harmonizome dataset COMPARTMENTS Text-mining Protein Localization Evidence Scores
Description: An endoplasmic reticulum part that comprises the membranes with high curvature in cross-section. (Gene Ontology, GO_0071782)
Set type: cellular component
Association: protein-cellular component associations from automated text-mining of biomedical literature
Measurement: association by text-mining

Genes (68):
LNPK, RAB3GAP2, MSMP, TMEM33, STIM1, LNP1, SEC16B, RTN4, REEP5, BORA, AMFR, RAB3GAP1, ALOX5AP, OSBPL3, ATL1, STIM2, REEP1, SUGP1, PPBPP1, SEC16A, CKAP4, ATP2B2, RAB18, BET1, WNT5A,
RTN1, LMAN1, TFG, ORAI1, PLCD1, IMPA1, PEX3, SEC63, TENT4A, TMEM11, BCAP31, STX5, SEC24B, DERL1, B4GALT6, OSBP, FZD1, BRSK1, DNAJC6, RBP3, EXOC3, MYO5A, SCN10A, KDELR1, SEC13,
CANX, NSF, PARD6A, ZYX, DNM1, IQGAP1, TRPC1, RBPJ, PRKN, FKBP1A, TGOLN2, LBR, GPI, GOLPH3, VCP, SLC8A1, LTC4S, EMD
